Organism: Rattus norvegicus
Source: Gene Ontology annotations
Aspect: biological process
Evidence codes: IBA biological aspect of ancestor; IEA electronic annotation; ISO sequence orthology; ISS sequence or structural similarity

Genes annotated directly (10):
- Actc1 (actin, alpha, cardiac muscle 1): involved in, IBA; ISO
- Dnm1l (dynamin 1-like): involved in, IEA; ISO
- Gata6 (GATA binding protein 6): involved in, ISO
- Gpx1 (glutathione peroxidase 1): acts upstream of or within, ISO | involved in, IEA; ISO
- Myl2 (myosin light chain 2): acts upstream of or within, ISO | involved in, ISO
- Myl7 (myosin light chain 7): involved in, IBA
- Rangrf (RAN guanine nucleotide release factor): involved in, IBA
- Sod1 (superoxide dismutase 1): acts upstream of or within, ISO | involved in, ISS; IEA; ISO
- Tnni3 (troponin I3, cardiac type): involved in, IEA; ISO
- Trdn (triadin): acts upstream of or within, ISO | involved in, IBA; ISO

Genes annotated directly: acts upstream of or within, ISO (10):
Rps6ka2, Cdc42, Ext1, Atg5, Ext2, Ace, Nkx2-5, Kcne1, Slc1a1, Ankrd11

Further genes annotated to more specific terms (74):
Abcc9 Ank2 Atp1a1 Atp1a2 Atp1a3 Atp1b1 C16h10orf71 Cacna1c Cacna1d Cacna1g Cacna2d1 Cacnb2 Camk2d Casq2 Cav3 Csrp3 Cxcr4 Dlg1 Dmd Gja5 Gpd1l Grk2 Gsn Kcna5 Kcnd3
Kcne2 Kcne3 Kcne4 Kcne5 Kcnh2 Kcnj2 Kcnj5 Kcnj8 Kcnn2 Kcnq1 Map2k3 Map2k6 Met Mtor Mybpc3 Myh6 Myh7 Myl1 Myl1_v1 Myl3 Myl4 Nup155 Pik3ca Pkp2 Ppp1r13l
Psen2 Ryr2 Scn1a Scn1b Scn2b Scn3b Scn4b Scn5a Sgcd Slc8a1 Slc9a1 Smad5 Snta1 Srsf1 Tcap Tnnc1 Tnni1 Tnni2 Tnnt2 Tpm1 Ttn Uty Vegfb Zfas1

GO term: heart contraction
The multicellular organismal process in which the heart decreases in volume in a characteristic way to propel blood through the body.
Identifier: GO:0060047
Synonyms: heart beating
Parent terms: is a heart process; part of blood circulation
Child terms with annotated genes: cardiac muscle contraction (79)
